Organism: Homo sapiens
Source: Enrichr library Rummagene signatures
Set type: gene sets mined from supplementary tables of open-access papers
Resource: https://rummagene.com/

Labelled up (29):
- C1QL4 (complement C1q like 4)
- RPL19 (ribosomal protein L19)
- MAGEA8 (MAGE family member A8)
- UTP23 (UTP23 small subunit processome component)
- PRTN3 (proteinase 3)
- MAGEA10 (MAGE family member A10)
- CNOT2 (CCR4-NOT transcription complex subunit 2)
- MAGEA4 (MAGE family member A4)
- MAGEA9B (MAGE family member A9B)
- RAP1BL (RAP1B like (pseudogene))
- TBC1D15 (TBC1 domain family member 15)
- CELA3B (chymotrypsin like elastase 3B)
- SIRT4 (sirtuin 4)
- OR5B21 (olfactory receptor family 5 subfamily B member 21)
- OPRL1 (opioid related nociceptin receptor 1)
- MAGEA9 (MAGE family member A9)
- MTBP (MDM2 binding protein)
- ADAM11 (ADAM metallopeptidase domain 11)
- COL6A5 (collagen type VI alpha 5 chain)
- IQCC (IQ motif containing C)
- PRKACB (protein kinase cAMP-activated catalytic subunit beta)
- MAGEA3 (MAGE family member A3)
- MAGEA6 (MAGE family member A6)
- STARD3 (StAR related lipid transfer domain containing 3)
- MAGEA11 (MAGE family member A11)
- KRT33A (keratin 33A)
- RAP1B (RAP1B, member of RAS oncogene family)
- BRS3 (bombesin receptor subtype 3)
- CELA3A (chymotrypsin like elastase 3A)

Set: PMC8630779-NIHMS1757901-supplement-6.xlsx-POG570 LINE 20Kb SV-expr UP-Gene Id
Study: PMC8630779
